Organism: Homo sapiens
Source: Gene Ontology annotations
Aspect: biological process
Evidence codes: IBA biological aspect of ancestor; IDA direct assay; IEA electronic annotation; NAS non-traceable author statement; TAS traceable author statement

Genes annotated directly (9):
- FGA (fibrinogen alpha chain): involved in, IDA PMID:16846481; IBA; IEA
- PLAU (plasminogen activator, urokinase): involved in, TAS; IBA
- GP1BA (glycoprotein Ib platelet subunit alpha): involved in, IDA PMID:12855810
- FGB (fibrinogen beta chain): involved in, IDA PMID:16846481
- F2 (coagulation factor II, thrombin): involved in, IDA PMID:12855810
- CPB2 (carboxypeptidase B2): involved in, IEA; IBA
- PLG (plasminogen): involved in, IDA (occurs in cell surface) PMID:14688145; IDA PMID:17307854; IDA PMID:20228273; IDA PMID:22025510; 1 more
- KRT1 (keratin 1): involved in, NAS PMID:11290596
- FGG (fibrinogen gamma chain): involved in, IDA PMID:16846481; IEA

Genes annotated directly: involved in, TAS (4):
SERPINE1 SERPINB2 SERPINF2 PLAT

GO term: fibrinolysis
A process that solubilizes fibrin in the bloodstream of a multicellular organism, chiefly by the proteolytic action of plasmin.
Identifier: GO:0042730
Parent terms: is a negative regulation of blood coagulation
